Organism: Caenorhabditis elegans
Source: WormEnrichr library Coexpression Predicted GO Molecular Function 2018
Set type: genes predicted for the term from their co-expression with genes already linked to it

Genes (189):
vps-54 spl-1 sec-23 cra-1 C17G10.1 Y54E10A.6 vbh-1 puf-8 kca-1 rpn-1 mrp-4 nuo-5 zyg-9 msh-6 npp-9 haf-6 gla-3 R06F6.8 cpb-1 rpl-13 ima-1 vars-1 hmgr-1 eelo-2 daf-41
hsp-90 sep-1 kdin-1 hsp-1 K02F3.12 tars-1 T05H10.1 dhhc-6 pph-5 sart-3 dna-2 cul-3 T10F2.2 skih-2 rps-3 par-4 ife-3 gld-1 rpn-2 acl-6 ivd-1 nsun-2 cpar-1 such-1 tcc-1
snpc-1.2 pbs-6 dis-3 pas-4 sdha-2 mrp-7 T04A8.7 M04B2.4 him-3 gtbp-1 abce-1 npp-14 vps-35 sqv-2 glp-1 rtel-1 erfa-3 eif-3.C cept-2 eif-3.G rpt-6 clh-5 csr-1 met-2 cyn-1
pars-1 aco-2 ocrl-1 iars-2 sqv-4 C27D9.1 lin-41 sqv-1 mre-11 dro-1 fbf-2 golg-5 prde-1 luc-7L3 R74.7 mtss-1 tpi-1 prg-1 mppb-1 ubh-4 cars-1 fdps-1 larp-1 alkb-8 Y53C12B.1
H20J04.9 tsn-1 uba-5 vha-7 uba-2 rde-1 fars-1 ech-5 ego-1 cpb-3 daf-31 thum-1 cdc-48.1 glh-2 K04C1.5 xpa-1 chs-1 puf-3 fkb-6 ppw-1 eif-2alpha kat-1 hsp-4 atad-3 gsy-1
eif-3.D erfa-1 tat-3 xpo-3 map-2 wago-1 tbcd-1 ima-2 gld-4 ola-1 tufm-2 marc-6 hsp-6 pas-7 cgh-1 W06E11.1 sars-2 dhod-1 ufd-3 spg-7 disl-2 dars-1 cyn-7 prmt-5 gpi-1
gop-1 rme-2 coq-8 ppfr-4 qns-1 uba-1 mut-7 zipt-7.1 sod-2 fars-3 sti-1 cdc-48.2 app-1 eif-3.H gmps-1 fce-1 perm-1 parp-1 eif-2A drp-1 Y48C3A.20 iars-1 mogs-1 C30F12.2 wars-1
Y57A10A.31 clk-2 ced-3 nmrk-1 ears-1 psme-4 K04C2.2 zyg-8 wrn-1 hmt-1 egl-45 K12D12.5 cye-1 rrf-3

Gene list: peptide alpha-N-acetyltransferase activity (GO:0004596)
